# regulation of neurotransmitter receptor localization to postsynaptic specialization membrane

Organism: Macaca mulatta
Source: Gene Ontology annotations
Aspect: biological process
Evidence codes: IBA biological aspect of ancestor; IEA electronic annotation

Any process that modulates the frequency, rate or extent of neurotransmitter receptor localization to postsynaptic specialization membrane.

Genes annotated directly: involved in, IBA (7):
- MAGI1 (membrane associated guanylate kinase, WW and PDZ domain containing 1)
- GPC6 (glypican 6)
- MAGI2 (membrane associated guanylate kinase, WW and PDZ domain containing 2)
- NETO1 (neuropilin and tolloid like 1)
- NETO2 (neuropilin and tolloid like 2)
- GPC4 (glypican 4)
- MAGI3 (membrane associated guanylate kinase, WW and PDZ domain containing 3)

Genes annotated directly: involved in, IEA (11):
NBEA, TMEM108, IQSEC2, HRAS, GABARAP, ADAM10, DAG1, VPS26B, TRAF6, OGT, RAP1A

Identifier: GO:0098696
Parent terms: is a regulation of biological quality; is a regulation of protein localization to synapse; is a regulation of receptor localization to synapse; is a regulation of protein localization to cell periphery; is a regulation of protein localization to membrane
Regulates: regulates neurotransmitter receptor localization to postsynaptic specialization membrane
